Regulator: MAFG (MAF bZIP transcription factor G)
Species: Homo sapiens
Database: RegNetwork

Targets (15):
- CHD3 (chromodomain helicase DNA binding protein 3)
- CREBBP (CREB binding lysine acetyltransferase)
- HOXD12 (homeobox D12)
- MAF (MAF bZIP transcription factor)
- MAFG (MAF bZIP transcription factor G)
- MED31 (mediator complex subunit 31)
- MLH1 (mutL homolog 1)
- NFE2 (nuclear factor, erythroid 2)
- NFE2L1 (NFE2 like bZIP transcription factor 1)
- NFE2L2 (NFE2 like bZIP transcription factor 2)
- NQO1 (NAD(P)H quinone dehydrogenase 1)
- PAX6 (paired box 6)
- PRRX1 (paired related homeobox 1)
- RBM48 (RNA binding motif protein 48)
- VIM (vimentin)
